Ovarian low malignant potential tumor
Homo sapiens, Enrichr library Rare Diseases AutoRIF Gene Lists

Set type: genes associated with a disease
Resource: https://amp.pharm.mssm.edu/geneshot/

Genes (344):
WT1 SMAD4 ARID1A SMAD3 PAM MSH6 TMEM97 HTRA1 CLDN3 KLK7 CCND3 TAT PTMS PIK3CA DCC CDX2 ECD TTPA FOXA1 TG NME1 AFP CDKN2B EPS8L3 SP1
BAD SKP2 CFP FGFR3 MVD MGMT CDKN2A TTF1 RRM1 RBM3 TANK FOSL2 CYP17A1 SLC26A4 ELAVL1 MYCN HRAS MUC5AC FGF3 TERT CYP1A2 BCL2L1 SNAI2 CREBBP MOK
IL1A NODAL EPOR C7 ALPP BAX LIFR COL18A1 OLAH PDPN RUNX2 IGF2 PAX2 CYP19A1 PTER MBP SLPI NMS CRIPTO PAX8 CASP8 BRAF PAK4 TP53 DIS3
MTOR CHEK2 CD1A CD24 FOXL2 PTGS2 EGF GSTP1 XG KRT19 LIF ABO CD47 VTCN1 CRP IL2 FASLG C6 ATP7B FAS KRAS SPDEF MKI67 MST1 CD80
GSTM1 PARP1 NBR1 OLFM4 IDH1 ZIC2 SPEN ATP1B1 ROS1 WFDC2 BRCA2 KPNA2 SOX11 MUC1 ZNF154 CKS1B GRB10 CCNB1 ATF1 KRT7 RET MSN KRT20 SRI MYOD1
CXCL12 SNAI1 GAN H3-3B PRSS21 HGS MDM2 PTEN CYP2J2 BORA THBD HK3 CHIA CUL4A PROK1 PHIP HBEGF G0S2 AASDHPPT CCNE1 WNT7A PTK2 KLF6 PAX1 MYC
LTBP1 CEACAM5 AHR FOS BMP2 CYP1A1 PAPOLG FANCA HP IGFBP1 CDH1 MAP2K4 SRSF3 LGALS8 SOX18 ERBB2 PROP1 NPS CDK6 MLANA CREB1 C5 SULT1A1 CYGB KY
SRD5A2 CD4 MMP19 CD99 VCAN FGF18 CALB2 PDGFRA NAT2 GRN OSM TF CDKN1B CD14 ATR KLK11 CDKN1A MCM2 IL6 STAT1 CD68 MCM5 SULT1A2 HOXA10 MAL
VHL VIP GSTA1 PRCD APEX1 CD40 TIRAP ERCC1 KLK5 E2F1 HPR NOP53 GPI NOXA1 CRK SIRT1 MSH2 CDK4 ARMC8 HGD KLF2 ANG POR AP2A1 CD34
PIP EZH2 MUC2 KLK4 HEPH CCNG1 PNPLA2 EPHA2 KLK6 HFE MIF AMFR SALL4 PTGS1 OSMR CD200 C2 CDK2 HMGB2 ZFP36L1 HIF1A RUNX1 TMPRSS3 TGFB1 HSD17B2
C5AR1 PAEP ESR1 HMGA1 NAT1 KIF20A GSTM3 MLH1 TTR HSF1 ROR2 MLLT11 RAD52 PEA15 ZNF419 RAN ZIC1 STAT3 PCNA APC TOP2A SLC25A45 PLAGL1 DIRAS3 RHO
MGST1 FOXA2 MIB1 ERCC2 CD163 MSLN CDK5 FPR1 EIF4G1 MUC16 CD83 CDC20 SOHLH2 GALNT3 TSC22D3 RHBDF2 SRY HGF CCN2 B4GALT1 TK1 SERPINA7 C3 GOPC TNF
CCR2 CR1 CA9 SOX4 REN GRHL2 EPHX1 SERPINA1 SPARC CYP1B1 AKAP13 KLK10 KIT CCND1 TRPM2 AURKB CX3CL1 BCAT1 GRB2 AREG TNFSF10 DNMT3B PMS2 MSC SPP1
NAGK CTNNB1 GSTT1 IGFBP3 RASSF1 CD44 PALB2 BRCA1 ROR1 MED12 EPO IGF1 SLC39A11 EGFR RAD51B MAP2K1 FUS SRC DEFB126
